Jensen COMPARTMENTS
Organism: Homo sapiens
Source: Enrichr
Each entry lists proteins located in a subcellular compartment.

GO:0043656: LMAN1, FMR1, RAB29, PI4KA, BICD1, TMEM229A, AQP1
GO:0044423: ERVMER34-1, ERVFRD-1, ERV3-1, HSBP1L1, NCR3LG1
GO:0070847: MED14, MED4, MED31, MED10, MED18
GO:0090576: GTF3C3, GTF3C4, GTF3C5, GTF3C6, BRF1, BDP1, GTF3C1
Glycogen granule: PCYT1A, PPP1R3D, PPP1R3B, PPP1CA, PPP1CB
Golgi cis cisterna: NECAB3, TMEM59, SMPD3, LLGL1, ATL1
Growth cone membrane: LAMP5, GAP43, EXOC4, EXOC7, TRPV2, NECTIN1
Growth factor complex: IGFALS, IGFBP5, IGFBP3, IGF1
Guanylate cyclase complex, soluble: GUCY2D, GUCY1A1, GUCY1B1, GUCY1A2, GUCY2F, NPR1, NPR2
H3 histone acetyltransferase complex: BRPF1, BRD1, BRPF3, MEAF6, KAT6B, KAT6A
HFE-transferrin receptor complex: TF, TFRC, TFR2, HJV, B2M, BMPR1A, BMPR1B
Hemidesmosome: COL17A1, DST, ITGB4, ERBIN, ITGA6, EPPK1, PLEC
Histone pre-mRNA 3'end processing complex: SLBP, SYNCRIP, ERI1, YBX1, SNRPB
Hrd1p ubiquitin ligase complex: OS9, SEL1L, SYVN1, AUP1
I-kappaB/NF-kappaB complex: NFKBIA, RELA, BCL3, REL, NFKB1, RELB
IkappaB kinase complex: PYCARD, CHUK, PYDC1, ERC1, IKBKG
Immunoglobulin complex: IGLL5, CD79B, CD79A, SYK, JCHAIN
Integral component of synaptic vesicle membrane: GABRA2, SYNPR, SYT4, SYPL2, SYPL1, TMEM163
Intercellular canaliculus: ABCB4, TJP1, ABCC2, ABCB11, MTDH, DPP4
Intraciliary transport particle A: IFT43, WDR19, IFT140, TTC21B, IFT122, WDR35
Intrinsic component of synaptic vesicle membrane: GABRA2, SYT4, SYPL2, SYPL1, SYP, TMEM163
Invadopodium membrane: ITGB1, FAP, PLAUR, NOX1, DPP4
Junctional membrane complex: TRDN, JPH3, RYR1, JPH4, JPH1, JPH2
Kinocilium: GRXCR1, MKKS, IFT20, ELMOD3, RAC1, KNCN, DCDC2
LINC complex: SUN3, KASH5, SUN1, SYNE1, SYNE4, SYNE3, SYNE2
Laminin complex: LAMA3, LAMB3, LAMA5, LAMC1, LAMB2, LAMA1, LAMC2, LAMB1
Late endosome lumen: SFTPB, NAPSA, CTSH, PGA4, PGA3, PGA5
Mitochondrial alpha-ketoglutarate dehydrogenase complex: NFS1, GRP, DLST, DLD, PFDN6, DECR1, OGDH
Lewy body: PRKN, ARIH1, FBXO7, HERPUD1, ATF4
MCM complex: MCM8, MCM9, MCM4, MCM5, MCM6, MCM2, MCM3
MHC class I protein complex: HLA-C, MR1, HLA-A, HLA-B, B2M, HLA-G, HLA-E, HLA-F
MICOS complex: APOO, CHCHD3, MICOS13, APOOL, IMMT
MIS12/MIND type complex: DSN1, PMF1, MIS12
MLL3/4 complex: KMT2D, KMT2C, PAGR1, PAXIP1, RBBP5, ASH2L, WDR5, DPY30
